Organism: Mus musculus
Source: miEAA, GO Annotations indirect mature

microRNAs (39):
- mmu-let-7b-5p
- mmu-miR-124-3p
- mmu-miR-149-5p
- mmu-miR-181a-5p
- mmu-miR-200b-3p
- mmu-miR-200c-3p
- mmu-miR-223-3p
- mmu-miR-26a-5p
- mmu-miR-27a-3p
- mmu-miR-27b-3p
- mmu-miR-2861
- mmu-miR-3086-3p
- mmu-miR-3091-3p
- mmu-miR-30e-5p
- mmu-miR-329-3p
- mmu-miR-340-5p
- mmu-miR-344d-3p
- mmu-miR-344e-3p
- mmu-miR-362-3p
- mmu-miR-362-5p
- mmu-miR-369-3p
- mmu-miR-374b-5p
- mmu-miR-410-3p
- mmu-miR-425-5p
- mmu-miR-429-3p
- mmu-miR-466d-5p
- mmu-miR-466f-3p
- mmu-miR-466i-3p
- mmu-miR-466i-5p
- mmu-miR-466k
- mmu-miR-466l-5p
- mmu-miR-466m-3p
- mmu-miR-466o-3p
- mmu-miR-509-5p
- mmu-miR-672-5p
- mmu-miR-673-5p
- mmu-miR-694
- mmu-miR-872-5p
- mmu-miR-880-3p

microRNA set: regulation of synapse pruning (GO:1905806)
